Gene set: MCCC1
Species: Homo sapiens
Database: Harmonizome dataset Pathway Commons Protein-Protein Interactions
Description: methylcrotonoyl-CoA carboxylase 1 (alpha). This gene encodes the large subunit of 3-methylcrotonyl-CoA carboxylase. This enzyme functions as a heterodimer and catalyzes the carboxylation of 3-methylcrotonyl-CoA to form 3-methylglutaconyl-CoA. Mutations in this gene are associated with 3-Methylcrotonylglycinuria, an autosomal recessive disorder of leucine catabolism. [provided by RefSeq, Jul 2008] (NCBI Entrez Gene Database, 56922)
Link: http://www.ncbi.nlm.nih.gov/gene/56922
Set type: interacting protein
Association: protein-protein associations from low-throughput or high-throughput protein-protein interaction data
Measurement: association by data aggregation

Genes (282):
ACACA, ACACB, ACTA2, ACTB, ACTG2, ALB, ANXA2, ATP5F1A, ATXN2L, BAG2, C1QBP, CALM1, CAPZA1, CAPZB, CCT2, CCT3, CCT4, CCT5, CCT6A, CCT7, CCT8, CDC42, CDCA4, CKB, CUL4B,
DAZAP1, DCD, DCTN1, DDX1, DDX17, DDX21, DDX3X, DDX6, DHX9, DSP, DYNC1H1, DYNC2H1, ECH1, EEF1A1, EEF1A1P5, EEF1B2, EEF1D, ENO1, FAU, GAPDH, GRPEL1, H1-10, H1-4, H2AC12, H2AC13,
H2AC14, H2AC19, H2AC20, H2AC25, H2AC4, H2AC6, H2AC7, H2AJ, H2BC11, H2BC12, H2BC12L, H2BC13, H2BC14, H2BC15, H2BC17, H2BC18, H2BC21, H2BC26, H2BC3, H2BC5, H2BC7, H2BC9, H3-3A, H3-4, H3C15,
H3C2, H4C6, HCFC1, HCFC2, HLCS, HNF1A, HNF4A, HNRNPA1, HNRNPA2B1, HNRNPC, HNRNPF, HNRNPH1, HNRNPH2, HNRNPK, HNRNPL, HNRNPR, HNRNPU, HSP90AA1, HSP90AB1, HSPA1B, HSPA5, HSPA8, HSPA9, HSPD1, IFIT1,
IFIT1B, IFIT2, IFIT3, IGF2BP1, ILF2, IQGAP1, IRS4, JUN, JUP, KIF5B, KPNB1, KRT1, KRT10, KRT14, KRT16, KRT2, KRT31, KRT32, KRT33B, KRT5, KRT6B, KRT78, KRT81, KRT85, KRT9,
LDHA, LDHB, LSM12, MAP7, MATR3, MCCC2, MCM5, MKI67, MOV10, MRPL12, MRPS27, MTREX, MYBBP1A, MYL6, NPM1, NUCLEOLIN, NUFIP2, OGT, PABPC1, PABPC4, PC, PCCA, PCCB, PCMT1, PHB2,
POTEE, POTEF, PPIA, PPP2CA, PPP2CB, PPP2R1A, PPP2R1B, PPP2R2B, PPP4C, PRDX1, PRDX3, PRDX4, PRPF40A, PRSS1, PSD4, R3HCC1, RAN, RBM25, RBM7, RECQL4, RNF2, RPL10A, RPL11, RPL12, RPL13A,
RPL13AP3, RPL14, RPL15, RPL17, RPL18, RPL18A, RPL19, RPL21, RPL22, RPL23, RPL23A, RPL24, RPL26, RPL26L1, RPL27, RPL27A, RPL28, RPL3, RPL30, RPL31, RPL32, RPL34, RPL35, RPL35A, RPL36,
RPL36A, RPL36AL, RPL37A, RPL4, RPL5, RPL6, RPL7, RPL7A, RPL8, RPLP0, RPLP1, RPLP2, RPS10, RPS11, RPS12, RPS13, RPS14, RPS15A, RPS18, RPS19, RPS2, RPS20, RPS23, RPS24, RPS26,
RPS27L, RPS3, RPS3A, RPS4X, RPS5, RPS6, RPS7, RPS8, RPS9, RPSA, S100A7, S100A8, S100A9, SERBP1, SERTAD4, SGO2, SIK2, SKA1, SKA2, SKA3, SMC4, SNRNP70, SNRPA, SNRPA1, SNRPB,
SNRPB2, SNRPC, SNRPD1, SNRPD2, SNRPD3, SNRPE, SNRPF, SRP9, SRSF4, SRSF5, SRSF6, STAU1, SUGP2, SUMO2, TAF1, TCP1, TMPO, TOE1, TRIM28, TUBA1A, TUBA1B, TUBA1C, TUBB, TUBB4B, TUFM,
UBC, VIM, YBX1, YBX3, YWHAE, ZC3HAV1, ZCCHC8
